# GOBP_SECONDARY_METABOLITE_BIOSYNTHETIC_PROCESS

Organism: Homo sapiens
Source: MSigDB 2026.2.Hs, GO biological process

secondary metabolite biosynthetic process

Members (25):
- APPL1 (adaptor protein, phosphotyrosine interacting with PH domain and leucine zipper 1)
- ASIP (agouti signaling protein)
- ATP7A (ATPase copper transporting alpha)
- BDH2 (3-hydroxybutyrate dehydrogenase 2)
- CDH3 (cadherin 3)
- CITED1 (Cbp/p300 interacting transactivator with ED-rich tail 1)
- CTNS (cystinosin, lysosomal cystine transporter)
- CYP1A2 (cytochrome P450 family 1 subfamily A member 2)
- DCT (dopachrome tautomerase)
- GIPC1 (GIPC PDZ domain containing family member 1)
- MC1R (melanocortin 1 receptor)
- MFSD12 (major facilitator superfamily domain containing 12)
- MGRN1 (mahogunin ring finger 1)
- OCA2 (OCA2 melanosomal transmembrane protein)
- OPN3 (opsin 3)
- PMEL (premelanosome protein)
- POMC (proopiomelanocortin)
- RAB38 (RAB38, member RAS oncogene family)
- RAPGEF2 (Rap guanine nucleotide exchange factor 2)
- SLC45A2 (solute carrier family 45 member 2)
- TRPC1 (transient receptor potential cation channel subfamily C member 1)
- TYR (tyrosinase)
- TYRP1 (tyrosinase related protein 1)
- WNT5A (Wnt family member 5A)
- ZEB2 (zinc finger E-box binding homeobox 2)

Exact source: GO:0044550
